Organism: Arabidopsis thaliana
Source: Gene Ontology annotations
Aspect: biological process
Evidence codes: IMP mutant phenotype

Genes annotated directly (1):
- RID3 (Transducin/WD40 repeat-like superfamily protein): involved in, IMP PMID:19054368

GO term: negative regulation of shoot apical meristem development
Any process that stops, prevents or reduces the frequency, rate or extent of shoot apical meristem development.
Identifier: GO:1902184
Synonyms: down regulation of SAM development; down regulation of shoot apical meristem development; down-regulation of SAM development; down-regulation of shoot apical meristem development; downregulation of SAM development; downregulation of shoot apical meristem development
Parent terms: is a negative regulation of developmental process; is a regulation of shoot apical meristem development
Regulates: negatively regulates shoot apical meristem development
